Organism: Homo sapiens
Source: Enrichr library Cancer Cell Line Encyclopedia
Set type: genes highly expressed in a cancer cell line relative to other lines
Resource: https://portals.broadinstitute.org/ccle/home

Genes (214):
SCRG1, TMEM204, SYNPO2, PENK, ITGBL1, C1QTNF1, LIMS2, CFAP96, SCARF2, SGCG, CMKLR2, COL11A1, DCN, KCTD20, SYNE1, COL8A2, KRT33B, GPR176, MIR497HG, MRGPRF, COXFA4L2, MEOX2, TNS1, ADGRL4, RECK,
CEMIP, PTGIR, OSR1, DOK5, PSG5, COX7A1, ASB5, FGF7, OPCML, PDE1C, PGRMC2, CRLF1, HTR2A, CHRDL2, RIMS1, LRRN4CL, CD248, PTGIS, MMP19, CXCL12, RGS7BP, PODNL1, LOC100507165, CMKLR1, SBSN,
CLEC3B, LTBP2, SYNDIG1, PAPPA, STX12, XG, ADAMTS2, TM6SF2, CBLN3, CHADL, VEPH1, HSPB2, LOC100507487, SLC66A1LP, ALPL, EPHA5, CCN5, PLCL1, TBX15, SLIT3, FMOD, ISLR, LOC729420, SLC49A3, PTPRB,
GREM2, ARSA, PLAC9, FGL2, MFGE8, TRH, TAFA5, PI16, C1orf54, MEDAG, PADI2, MSTN, PDE1A, NFASC, KRTAP2-2, ADGRF5, CST2, INKA2, PRELP, HSPB7, TEK, ATP10A, CFHR2, LMO7, LOC100134259,
IFNA8, ADCY4, ENG, VGLL3, COL12A1, PDGFRB, HSD11B1, CST1, SSTR1, VSTM4, HAS1, PRR16, LOC100507254, ELN, CFAP299, PEAK1, SVEP1, KRT34, LEP, STGC3, CH25H, FLG, KCNK2, LOC100132987, NGF,
SFRP2, BGN, LRRC32, TRPC4, GREM1, PCDH18, THBS2, NAALADL1, MFAP5, EBF2, LOC100506929, MXRA8, MMP3, CDR1, KLHDC1, LAMA2, PAMR1, LOC100507632, IRAG1, CALHM5, ECM2, CSF2RB, ADGRD1, PRG4, SPATA18,
ANKRD37, FBXL9P, KIRREL3, CHSY3, DNASE1L3, LACC1, SERPING1, ANGPTL1, KRTAP4-12, C11orf87, TOM1, INSYN1, BMPER, RUSC2, SEMA7A, PRRX2, EPG5, KCTD16, SNED1, ESM1, ACAN, SLC14A1, SULF1, POSTN, CLEC14A,
ACTC1, COL15A1, RCN3, SEL1L2, ARSB, OLFML1, MMP12, CACNB4, LRRC15, DNM3OS, LRRC2, HSPB6, CCIN, GLB1L, SLC39A13, NTM, PODN, ABI3BP, SGCD, SGIP1, BST1, COMP, CERCAM, NLRP10, FNDC1,
ADAMTSL1, KRTAP1-1, ITGA11, MKX, SFRP4, PLPP7, HTR7P1, ANKRD35, SCUBE3, CCN4, LRP1, KRTAP1-5, ETV7, LOC100507193

Gene list: HS822T BONE
